Organism: Homo sapiens
Source: miEAA, miRBase Seed family mature

microRNAs (1):
hsa-miR-6721-5p

microRNA set: GGGCAGG
